GO term: electron transfer flavoprotein complex
Species: Xenopus tropicalis
Database: Gene Ontology annotations
Description: A protein complex facilitating the electron transfer from an acyl-CoA molecule to ubiquinone via its flavin adenine dinucleotide (FAD) cofactor. Usually contains an alpha and a beta subunit and the structural cofactor adenosine monophosphate (AMP). Part of a system that oxidizes an acyl-CoA molecule and reduces ubiquinone and other acceptors in the electron transport system.
Identifier: GO:0045251
Synonyms: ETF complex
Parent terms: is a protein-containing complex; part of cytoplasm
Aspect: cellular component
Evidence codes: IEA electronic annotation

Genes annotated directly (2):
- etfa (electron transfer flavoprotein subunit alpha): part of, IEA
- etfb (electron transfer flavoprotein subunit beta): part of, IEA
